agoraphobia
Homo sapiens, Harmonizome dataset DISEASES Text-mining Gene-Disease Association Evidence Scores

A phobic disorder involving the specific anxiety about being in a place or situation where escape is difficult or embarrassing or where help may be unavailable. (Human Disease Ontology, DOID_593)

Set type: disease
Association: gene-disease associations from automated text-mining of biomedical literature
Measurement: association by text-mining

Genes (68):
- USP39 (ubiquitin specific peptidase 39)
- OPRK1 (opioid receptor kappa 1)
- MAOA (monoamine oxidase A)
- SLC6A4 (solute carrier family 6 member 4)
- SPX (spexin hormone)
- PTK7 (protein tyrosine kinase 7 (inactive))
- CCKBR (cholecystokinin B receptor)
- KCTD5 (potassium channel tetramerization domain containing 5)
- HTR1A (5-hydroxytryptamine receptor 1A)
- RGS7 (regulator of G protein signaling 7)
- ADORA2A (adenosine A2a receptor)
- SNRPD2 (small nuclear ribonucleoprotein D2 polypeptide)
- RGS2 (regulator of G protein signaling 2)
- NPY5R (neuropeptide Y receptor Y5)
- MAP2K5 (mitogen-activated protein kinase kinase 5)
- HTR2A (5-hydroxytryptamine receptor 2A)
- SLC6A2 (solute carrier family 6 member 2)
- AMY1C (amylase alpha 1C)
- AMY1A (amylase alpha 1A)
- AMY1B (amylase alpha 1B)
- WDHD1 (WD repeat and HMG-box DNA binding protein 1)
- ORM1 (orosomucoid 1)
- NPY1R (neuropeptide Y receptor Y1)
- TPH2 (tryptophan hydroxylase 2)
- CAMKK2 (calcium/calmodulin dependent protein kinase kinase 2)
- COMT (catechol-O-methyltransferase)
- CTNND2 (catenin delta 2)
- P2RX4 (purinergic receptor P2X 4)
- NBPF8 (NBPF member 8)
- TRDN (triadin)
- DCXR (dicarbonyl and L-xylulose reductase)
- ADAM28 (ADAM metallopeptidase domain 28)
- SIM2 (SIM bHLH transcription factor 2)
- NPSR1 (neuropeptide S receptor 1)
- SLC45A2 (solute carrier family 45 member 2)
- RORA (RAR related orphan receptor A)
- OR6B2 (olfactory receptor family 6 subfamily B member 2)
- ASIC1 (acid sensing ion channel subunit 1)
- SNRPD1 (small nuclear ribonucleoprotein D1 polypeptide)
- NAA50 (N-alpha-acetyltransferase 50, NatE catalytic subunit)
- OR10K1 (olfactory receptor family 10 subfamily K member 1)
- OR10R2 (olfactory receptor family 10 subfamily R member 2)
- MEGF6 (multiple EGF like domains 6)
- POLI (DNA polymerase iota)
- GRPR (gastrin releasing peptide receptor)
- NCR3 (natural cytotoxicity triggering receptor 3)
- BDNF (brain derived neurotrophic factor)
- CARS1 (cysteinyl-tRNA synthetase 1)
- GLO1 (glyoxalase I)
- NBPF10 (NBPF member 10)
- POMC (proopiomelanocortin)
- BPI (bactericidal permeability increasing protein)
- P2RX7 (purinergic receptor P2X 7)
- ADRA1D (adrenoceptor alpha 1D)
- RNASE2 (ribonuclease A family member 2)
- DRD4 (dopamine receptor D4)
- CRH (corticotropin releasing hormone)
- CCK (cholecystokinin)
- NPY (neuropeptide Y)
- CREM (cAMP responsive element modulator)
- OR4F29 (olfactory receptor family 4 subfamily F member 29)
- GAD1 (glutamate decarboxylase 1)
- ADA (adenosine deaminase)
- MCM8 (minichromosome maintenance 8 homologous recombination repair factor)
- GOLPH3 (golgi phosphoprotein 3)
- TPH1 (tryptophan hydroxylase 1)
- FGD1 (FYVE, RhoGEF and PH domain containing 1)
- SLC2A2 (solute carrier family 2 member 2)
